# Fructose Metabolism

Organism: Homo sapiens
Source: PathWhiz, Enrichment Map gene sets

Genes (15):
eno, fbaA, fbaB, fruA, fruB, fruK, gapA, gpmA, gpmI, ppsA, PRKG1, ptsI, pykA, pykF, tpiA

Identifier: PW000913
